Gene set: VRK1
Species: Homo sapiens
Database: Harmonizome dataset Pathway Commons Protein-Protein Interactions
Description: vaccinia related kinase 1. This gene encodes a member of the vaccinia-related kinase (VRK) family of serine/threonine protein kinases. This gene is widely expressed in human tissues and has increased expression in actively dividing cells, such as those in testis, thymus, fetal liver, and carcinomas. Its protein localizes to the nucleus and has been shown to promote the stability and nuclear accumulation of a transcriptionally active p53 molecule and, in vitro, to phosphorylate Thr18 of p53 and reduce p53 ubiquitination. This gene, therefore, may regulate cell proliferation. This protein also phosphorylates histone, casein, and the transcription factors ATF2 (activating transcription factor 2) and c-JUN. [provided by RefSeq, Jul 2008] (NCBI Entrez Gene Database, 7443)
Link: http://www.ncbi.nlm.nih.gov/gene/7443
Set type: interacting protein
Association: protein-protein associations from low-throughput or high-throughput protein-protein interaction data
Measurement: association by data aggregation

Genes (1097):
RAB43, DDX23, VPS45, SPTBN1, COPS6, USF2, YEATS2, PPP2R1B, TP53, RHEB, RAD50, HMGB3, GDI2, SNRNP70, MRE11, MSH2, SGK3, MTCL3, MDC1, MED4, NIPBL, PITPNM1, RPS6KA3, HDLBP, DTNBP1,
CHMP6, PPP2R1A, RBM4, SMC4, ATP6V0C, BUB1, STX3, LYN, TNFAIP8, IRF9, WASHC5, LMNA, ARAF, RPS28, CKAP5, FIG4, ANXA7, PLEKHF2, STAT5B, PHLDA2, PICALM, COPG2, VPS28, NACC1, KPNB1,
DDX46, WDR33, RSU1, SNX8, RAB25, VAMP3, NUP155, RAB3GAP2, CPLX1, RPL12, CABIN1, SEPTIN9, H3C2, CALU, RAB21, DDX3X, MDM2, TBC1D1, ELOF1, PRR15, SF3A3, TRAPPC4, BLOC1S1, VPS39, NSF,
C1orf35, CDK12, PSMC4, GCC1, FUBP1, PARP2, ANAPC15, TP53BP1, CCNG1, PARVB, MYH9, PLRG1, STK39, EIF3G, PSMD12, SNX4, HIP1R, CHD7, ABCF3, KPNA1, NUP153, PLA2G4A, USP9X, SEC23B, IK,
RHOT1, RBMX, STEAP3, DNAJC13, ZNF462, RPS14, MAPK13, YY1, NFATC2, RAB7A, PIK3R4, GOLT1B, PKP3, LIMS1, SEPTIN7, SEPTIN8, PSMC6, TUBB4B, PAXIP1, PSMD2, PCBP2, PHLDA3, CHD3, UBE2Q1, ARFRP1,
RNF2, SMARCB1, RFC3, GOSR1, HDAC2, CSNK1D, CCT7, COPS5, RANGAP1, BANF1, ERBIN, MBD3, RABEPK, POLB, ARAP1, EXOC6, NUDC, SMAD4, CPSF4, NAV3, ACSF2, MAPKAPK5, RPLP0, TTK, SAP130,
MAD2L1, PTPN1, RAB35, AQR, STX17, VPS16, USO1, PPARG, RANBP2, BRD7, RMND1, LRRC40, SH3GLB1, ZBTB7A, CASK, BLOC1S2, MBD2, CDC23, DCTN1, ARHGEF10L, BZW1, HSP90AA1, RPS18, EGFR, WDR18,
GCN1, NCOR2, RCC1, PPP2R2A, STAG1, SP1, ADNP, IPO9, PSMD3, UBA5, EHMT1, MON2, ELAVL1, MAPK3, CDC42, LAMP1, AURKA, SNX9, CDK5, GOLPH3, RAD18, ABR, HTATSF1, TERF1, ABCF1,
TBC1D4, MAP2K2, COG4, PSMD13, NCOR1, RB1, POLE, DDX19A, DIAPH3, NCBP3, RPL30, XPO6, STXBP2, STXBP3, PGAM5, API5, MYO15B, SNX15, HSP90AB1, ZFPL1, PPP1CA, AP1B1, URGCP, GSDME, RIOK1,
PYM1, PWP1, MORF4L1, ANXA9, EPS8L2, ATRX, LEMD2, SRSF6, TCP1, SNAP29, METTL13, PELP1, INTS13, TIAL1, EXOSC6, RPL8, CTTN, SH3BP1, NR4A1, GBA1, ITPK1, FYTTD1, CCT2, RFC4, PLK1,
SART3, PUF60, AP3D1, CCDC28A, HOOK1, RPS6KA5, DYNLRB1, ACTR2, ARID2, EBNA1BP2, RHOT2, BRIX1, CCNB1, APPL2, SLAIN2, EXOC3, BABAM1, HNRNPH1, SART1, TMPO, PPP2R3B, TUBGCP3, SRSF7, RAB5A, RPL22,
MDN1, FLII, VRK3, NCAPH, ABI1, CDK9, MLKL, DDX39B, APEX1, POGZ, SEC61G, PARP4, KPNA2, RPS6KA1, EFTUD2, SNX6, GULP1, TARDBP, U2AF2, RALA, EXOC5, SF3B5, SMC3, RPL3, SND1,
DNM2, PRDM16, TMEM252, ERBB3, AP3M1, USE1, ACTB, SNAP23, SETX, STX4, FGD4, FUS, CHERP, LAMP2, CHP1, BLOC1S4, DOCK1, FANCI, WDR5, TBC1D22B, DDX39A, PDLIM7, LRWD1, PLEK2, GTF3C1,
NDC80, CALR, SRSF9, SNUPN, RPL31, TRAPPC5, CSTF3, SNX7, SUGT1, ACIN1, PACSIN2, CIB1, WAPL, GSK3B, SMARCAD1, THRAP3, ZBTB7B, EIF1AY, FERMT1, KLF3, KLC2, RPS25, PAK1, XPOT, PKN2,
ATG3, FGD3, BNIP1, CCT8, ORC3, STAT5A, SEC61A1, MTOR, WLS, SEH1L, SRRM2, GEMIN4, GTPBP1, EXOC8, CLCN7, DENND6B, YTHDC2, RAN, YIF1A, RAC1, ARF6, ARID1A, ARHGAP8, ATP6V1A, RCOR1,
SNRNP40, UHRF2, PICK1, CTBP1, ARFGEF1, DUSP3, PSMC5, HSPB1, SCARB2, AP2B1, PSMC2, HIP1, STAT6, TUFM, ARL8B, PSMD11, RUVBL1, CDKN2AIP, HNRNPA3, SYNCRIP, PRPF19, PTK2B, SEPTIN10, DNTTIP1, TTI1,
EIF4A1, PABPN1, HNRNPU, VPS36, EIF2S2, RALY, PRKAA1, EMD, PDCD6IP, CAPZA1, NOP16, THOC2, ETF1, DYNC1LI1, FGF12, EXOC2, AURKB, RTCB, SYK, BCL7C, CHD4, PDZD8, HSPD1, HYCC2, PCYOX1,
CCNT1, RAE1, CCT5, HLTF, XPO7, RUVBL2, CDC5L, NUP37, WDFY3, RHOF, RANBP1, FHOD1, DDX42, RPS6KA4, DCTN2, NR2C2, PTPN6, ARHGAP17, ARL15, ECSIT, MTA3, KIF11, USP39, OSBP, PRKAB1,
NFIA, RPL4, PRPF8, KMT2D, CTSA, KANSL2, STAT3, VPS35, UNC93B1, DDX55, POLR1C, ARHGAP1, DNAJA1, SEPTIN11, PDAP1, RAB20, SNRPB2, NEK6, MYO6, GOLIM4, PITPNA, EPPK1, NFIC, JUN, AGK,
SPACA9, TBC1D15, HNRNPA2B1, TUBB1, PKNOX1, GOLGB1, AP2A2, SRPK2, STX18, SCAMP4, C8orf33, ILF2, CDC27, THOC1, FOS, DEPDC7, CNOT1, CHEK1, PCF11, UNC45A, EPB41L2, CDIPT, KNTC1, CTCF, KDM4D,
NUCLEOLIN, RIF1, MAPKAPK2, GTPBP4, RPL39L, ILK, TSG101, ZZZ3, SMARCA2, BUB3, KDM1A, CUX1, DIAPH1, SMARCC1, UCHL5, AMMECR1L, XRCC6, NCSTN, DSP, WDFY1, CPSF7, H2BC21, PRPF6, TUBA3E, TBC1D9B,
RRAS, CDC16, CAB39, SLC30A9, MAPK1, DYNC1I1, DDX1, NELFCD, CCT4, CPSF3, SRSF5, NCAPG, DOCK5, XPO4, NOC2L, ZNF239, RAP2B, MTA2, ANXA6, SIGMAR1, POLE2, NONO, AP3B1, NSUN5, SERTAD1,
SRP19, G3BP2, OSBPL8, UBP1, HNRNPK, PSMD1, NUF2, IPO5, EXOC1, SEC31A, STK38, INTS3, STX5, KIF5B, MSL3, UPF1, ANKFY1, COPB2, PMF1, HNRNPR, ARL2, BLM, SFPQ, SNX5, ARAP3,
CUL1, MAP2K4, GOPC, VPS33B, RBBP5, MORF4L2, GTF2I, SCFD2, RING1, VPS52, TTC19, HMGN3, SACM1L, MIDEAS, CCT6A, SIN3B, MSH6, TSC1, RALB, MVB12A, DYNC1I2, CISD2, VAPA, SF3B2, POLD1,
TM9SF1, COPE, LUC7L2, NOPCHAP1, DIDO1, ANAPC1, RHOG, RBM15, RPS3, SHD, SUPV3L1, ETV6, TAP2, RAB9A, GPRC5A, EPB41L5, DOCK2, LRRC47, PDCD4, TMED1, LRBA, ZNF638, FNBP1L, YKT6, NEK9,
TELO2, VCY, CPSF2, DNM1L, ARL6IP1, CLASP2, NAPG, HNRNPM, PPT1, SPRR4, WASH2P, VAC14, SRP72, RPS6KB2, UBE2S, ORC2, PABPC1, MAP2K7, SMAD2, HMGB1, CLTA, SNX14, OSBPL3, VPS18, SMC1A,
TUBB3, ARHGEF1, PSEN1, TAF9, BUB1B, VPS33A, TJP2, PTP4A1, NAAA, EPHB2, HAUS1, CSE1L, UBD, RPL13, DYNC1LI2, DGKQ, SF3B3, ANLN, MAPK14, MAGED2, NIBAN2, NAPA, ERGIC1, EIF5B, DMAP1,
U2SURP, NAGLU, HSPA5, ARFGEF2, ATR, CYREN, RPL19, SNX2, SF3B4, MAP2K3, TAOK3, APBB1IP, ERLIN2, RBM17, TUBA4A, SUPT16H, ZNF326, FASN, HNRNPA0, EPB41L4A, IQGAP1, CLPB, RBBP7, COIL, PRPF40A,
TAOK1, KIF27, GRTP1, CHD8, DHX9, SNX27, STAT1, SMC2, KTI12, STX7, HOOK2, INO80E, EHD4, CLN5, HIRA, PFKM, CAPG, SMN2, RBM14, SEC61B, COG5, H3C15, LAMTOR3, HNRNPD, GADD45GIP1,
POLR2E, EHD1, MOB1B, EXOC4, SYNJ2BP, EIF3E, ACTR1A, ELMO3, MAPK8, BRCA1, RPL7A, GNA11, AFG2B, HAX1, RFC5, EXPH5, COPG1, PSMC3, MATR3, EIF2S1, SH3GLB2, ESRRA, MAD1L1, ASXL1, GAPVD1,
TRMT1L, VPS51, ADRM1, CDC73, MAP2, RAD51AP1, NF1, SRRM1, GTF3C2, NGEF, SH2D3A, RAB13, KIF21A, PLEKHA1, PPP6R3, COPZ1, HELLS, S100A8, EHHADH, RBM39, NR2F6, HPF1, TOPBP1, PTK2, TRIM44,
COPA, TXLNA, PTPN9, AP2M1, DDX19B, SPTAN1, ATP6V1B2, NF2, SEC31B, TTLL7, GM2A, ZNF335, TERF2, PRKDC, AHNAK, NR2F1, RPL36, RAB1B, RUFY1, DDX5, SHROOM3, SRP54, KIF2C, SNRNP200, MAPKAPK3,
ATM, HNRNPA1, NBN, NCAPD2, PLIN3, DPF2, PRKAG1, RAP1GDS1, VPS25, RPS19, OTUD6B, SRSF2, VPS37B, DRG1, MOSPD2, SPANXN4, TBL1XR1, DDX21, TFCP2, RPL29, SNX1, YBX3, NEDD1, RRAS2, TMA7,
DDX17, ARHGEF26, PCLO, ACAP2, TFAP4, EIF3H, SNAPIN, SEL1L, GARIN6, MYOF, EEFSEC, EIF2S3, ERGIC2, HNRNPC, SELENBP1, ATP6V1E1, GBF1, EIF4A3, ROCK2, TRUB1, CTNNA1, VPS26A, CDK1, SMARCD1, PDS5A,
RBM45, SYMPK, PNN, ZW10, CCNB3, PHGDH, RBM10, CSK, GATAD2A, HGS, SDF4, MVP, LEMD3, RBX1, SRSF1, CDC42BPG, CCT3, TRIP12, BAZ1A, CNOT8, EEF1A1, KHDRBS1, ARHGEF2, U2AF1, TTF2,
BCLAF1, AP1S1, LSG1, AP2A1, HNRNPF, ARF5, GOSR2, TUBB, SNX13, OSBPL11, RPL23A, SMARCE1, PTBP1, GOLPH3L, SNW1, SCYL2, ARL5A, ATP6V1H, PSMC1, INTS1, TBC1D17, GTF3C4, SPC25, UBC, NOLC1,
SQSTM1, LDLRAP1, CDK3, UBE2N, ZWILCH, MAP1S, CPNE3, PURA, GNA14, HNRNPAB, IST1, BAIAP2, SNTB2, CAND1, NOL7, VPS11, PCNA, TFCP2L1, ARCN1, BIN1, EIF4G2, ATP6V1C2, EHMT2, SCAMP2, KLC1,
HBS1L, EIF3I, TOX4, TBC1D10B, LANCL1, SMARCC2, CLP1, NR2F2, PARVA, SCYL1, SNRPD3, LIN7C, PAK4, SH3GL2, RABL2A, COPB1, THYN1, INTS12, STX12, VIM, ARF4, CHD1L, GATAD2B, SNX12, GLIPR2,
AP3S1, TNK1, SNX17, GSPT1, CLOCK, PFKP, PDS5B, SKP1, PCTP, TWF1, CLIP4, REPS1, TLN1, STARD7, RHOA, DEXI, ATF2, TGFBRAP1, STAM, XRN2, TAGLN2, ROCK1, HAUS3, HTT, RBM25,
JAK1, SMARCA5, DHX15, EXOC7, ACTL6A, PUM2, HSP90B1, TRAP1, RAB5B, TRIM28, KLC4, PSAP, SMCHD1, ANAPC7, SRSF3, EIF3L, HLA-B, COG3, NEU1, SNX3, SEC22B, HMGB2, SHOC2, GOLGA7, DDX41,
RAB1A, SRSF11, PIN4, CDK11A, SEPTIN2, FEN1, CSNK2A2, ZHX3, BZW2, WASHC4, CDC42SE2, MLH1, UPF2, SPC24, EXOSC10, PIK3R1, KIF4A, RAB2A, NKIRAS2, SRP68, STOML2, DYNLL1, KIFBP, PBRM1, TRIP13,
TUBG1, TAF12, TERF2IP, RIN1, COPS3, IPPK, HSPA8, RFC2, SNF8, HRAS, BCAP31, USP48, ENAH, DOP1B, RAP1A, VASP, SP3, PSMD4, HSPA12A, ARHGAP18, GNAQ, RIC8A, WIZ, GTF3C3, TAP1,
IFRD2, GALC, RACGAP1, UBL4A, DUX3, NRAS, PLK3, FIP1L1, MCM2, PRKAR2A, RINT1, TUBGCP2, VPS29, CDC42BPB, SCAMP1, ILF3, BRD8, ATP6V1D, DYNC1H1, BCAS2, VAPB, PLEC, PPM1B, AFG2A, UBE2M,
OLA1, DRAP1, RAB8A, NELFB, OXSR1, SF3A1, SCAMP3, VTA1, BTAF1, RAB18, DHX8, CALM1, EBAG9, CHRAC1, HDAC1, SF3B1, POLR2A, CPSF1, DNAJC8, TRAPPC3, SFT2D2, RAD21
